Organism: Homo sapiens
Source: Harmonizome dataset GO Biological Process Annotations 2015
Set type: biological process

Genes (90):
ADCY1, ADCY2, ADCY3, ADCY4, ADCY5, ADCY6, ADCY7, ADCY8, ADCY9, ADORA1, ADRA1A, ADRB1, AGT, AGTR1, AGTR2, AKR1C3, AQP1, AQP2, AQP3, AQP4, AVP, AVPR2, BCL2, BMP4, BTC,
CD34, CYP11B2, CYP4A11, CYP4F12, CYP4F2, DRD2, EDN1, EDNRA, EDNRB, EMP2, F2R, F2RL1, FAS, GAS6, GJA1, GJA5, GSN, HAS2, HBB, HNF1A, HSD11B2, HYAL2, INPP5K, ITGA3, JCHAIN,
KCNJ1, KCNMA1, KLHL3, KNG1, LGMN, MCAM, MYO1E, MYO5B, NHERF1, NPPB, NPR1, NPR3, OXT, PDGFB, PRKACA, PRKACB, PRKACG, PRKAR1A, PRKAR1B, PRKAR2A, PRKAR2B, PRKRIP1, PTGER3, PTPRO, RAB11A,
RAB11FIP2, REN, RRM2B, SERPINF2, SGK1, SLC22A6, SLC4A5, SULF1, SULF2, TFAP2B, UTS2, UTS2R, WFS1, WNK4, XPNPEP3

Gene set: renal system process
A organ system process carried out by any of the organs or tissues of the renal system. The renal system maintains fluid balance, and contributes to electrolyte balance, acid/base balance, and disposal of nitrogenous waste products. In humans, the renal system comprises a pair of kidneys, a pair of ureters, urinary bladder, urethra, sphincter muscle and associated blood vessels; in other species, the renal system may comprise related structures (e.g., nephrocytes and malpighian tubules in Drosophila). (Gene Ontology, GO_0003014)
Link: http://amigo.geneontology.org/amigo/term/GO:0003014
